Life stage: 513 min post first-cleavage Ce
Species: Caenorhabditis elegans
Database: WormBase development annotations
Description: The time period encompassing the 513rd minute post first cleavage at 20 Centigrade with respect to Sulston's lineage tree.
Identifier: WBls:0000624
Parent terms: is a occurrent; is a C. elegans life stage occurring during 2-fold embryo; part of 2-fold embryo Ce

Genes expressed at this stage: WBPaper00040986 (56):
- alr-1 (Homeobox ARX homolog alr-1)
- ama-1 (DNA-directed RNA polymerase II subunit RPB1)
- attf-4 (AT hook-containing protein attf-4)
- C25D7.10 (TPT domain-containing protein)
- C50F7.5 (Basic proline-rich protein)
- cdc-5L (Cell division cycle 5-like protein)
- ceh-16 (Homeobox protein engrailed-like ceh-16)
- ceh-21 (Homeobox protein ceh-21)
- ceh-41 (Homeobox domain-containing protein)
- ceh-43 (Homeobox domain-containing protein;Homeobox protein ceh-43)
- ceh-6 (Homeobox protein ceh-6)
- cep-1 (Transcription factor cep-1)
- cnd-1 (Neurogenic differentiation factor 1)
- dhhc-10 (Palmitoyltransferase)
- die-1 (C2H2-type domain-containing protein)
- dsl-1 (Delta-like protein dsl-1)
- egl-27 (Egg-laying defective protein 27;GATA-type domain-containing protein)
- egl-5 (Homeobox protein egl-5)
- elt-1 (GATA-type domain-containing protein;Transcription factor elt-1)
- elt-6 (Transcription factor elt-6)
- eor-1 (C2H2-type domain-containing protein;Zinc finger protein)
- F21D5.9 (C2H2-type domain-containing protein)
- fkh-4 (Forkhead box protein fkh-4)
- gadr-1 (pseudo)
- ges-1 (Gut esterase 1)
- glp-1 (glp-1/Notch intracellular domain)
- lin-26 (Transcription factor lin-26)
- lin-39 (Homeobox protein lin-39)
- lsy-27 (Zinc finger protein lsy-27)
- mab-5 (Homeobox protein mab-5)
- madf-10 (MADF domain-containing protein)
- mnm-2 (Zinc finger protein mnm-2)
- moe-3 (CCCH-type zinc finger protein moe-3)
- myrf-2 (Myelin regulatory factor homolog 2, N-terminal)
- nfyb-1 (Nuclear transcription factor Y subunit nfyb-1)
- nhr-171 (Nuclear receptor domain-containing protein)
- nhr-23 (Nuclear hormone receptor family member nhr-23)
- nhr-25 (Nuclear hormone receptor family member nhr-25)
- nhr-49 (NR LBD domain-containing protein;Nuclear hormone receptor family member nhr-49)
- nhr-68 (NR LBD domain-containing protein;Nuclear hormone receptor family member nhr-68)
- nhr-69 (Nuclear hormone receptor family member nhr-69)
- pal-1 (Homeobox protein pal-1)
- pgp-3 (Multidrug resistance protein pgp-3)
- pha-4 (Defective pharyngeal development protein 4)
- R144.3 (C2H2-type domain-containing protein)
- rad-54.L2 (Helicase ARIP4;Helicase ATP-binding domain-containing protein)
- rbm-26 (C3H1-type domain-containing protein;RRM domain-containing protein)
- saeg-2 (Suppressor of activated egl-4 protein 2)
- sdz-28 (BTB domain-containing protein)
- sup-37 (C2H2-type domain-containing protein)
- swsn-7 (ARID domain-containing protein;SWI/SNF chromatin remodeling complex subunit swsn-7)
- tbx-8 (T-box transcription factor tbx-8)
- tps-2 (Alpha,alpha-trehalose-phosphate synthase;Trehalose-6-phosphate phosphatase C-terminal domain-containing protein)
- ttx-3 (LIM/homeobox protein ttx-3)
- unc-130 (Forkhead box protein unc-130)
- zip-8 (bZIP transcription factor 8)
